Relations of Homo sapiens KCTD12 in MSigDB transcription factor motif sets, through Pathway Commons

KCTD12 has its expression controlled by FOXF2; FOXJ1; FOXQ1; HNF4A; LEF1; MTF1; PAX4; POU2F1; ZBTB14.